# APOBEC-like, N-terminal

Organism: Homo sapiens
Source: Harmonizome dataset InterPro Predicted Protein Domain Annotations
Set type: protein domain
Association: protein-protein domain associations by sequence similarity to domain signatures
Measurement: association by computational motif search

Genes (7):
APOBEC2, AICDA, APOBEC3G, APOBEC3B, APOBEC1, APOBEC3F, APOBEC4

Link: https://www.ebi.ac.uk/interpro/entry/IPR013158
